Compound: PD-0179483
Species: Homo sapiens
Database: DSigDB
Evidence: Therapeutic Target Database

Inhibitor (5):
PDGFRA FGFR1 LCK PDGFRB SRC
